Organism: Saccharomyces cerevisiae S288C
Source: Saccharomyces Genome Database phenotype annotations (part 2 of 2)

Genes whose perturbation gives this phenotype, continued:
- SCH9: null, classical genetics, stationary, sustained K36 trimethylation of histone H3 (H3K36me3) in chronologically aging cells PMID:37796660
- PIL1 (lipid-binding protein PIL1): null, classical genetics, increased basal phosphorylation which persists following heat shock (39 deg C) PMID:15016821
- DOT1: null, classical genetics PMID:18562671; null, classical genetics, increased acetylation at telomeres PMID:19379692
- FPK1 (serine/threonine protein kinase FPK1): null, classical genetics, one of a subset of systematic mutants with constitutive activation of a CWI-related reporter gene KD PMID:21810245
- LSP1: null, classical genetics, heat shock (39°C), increased phosphorylation following heat shock; basal levels are unchanged PMID:15016821
- MSG5: null, classical genetics, large increase in the phosphorylation of Slt2p (Mpk1p) at T190/Y192, both the absence and presence o PMID:10625705; null, classical genetics, phosphorylation levels on Slt2p increased relative to wt; larger effect under basal conditions at 24 PMID:14703512; null, classical genetics, one of a subset of systematic mutants with constitutive activation of a CWI-related reporter gene KD PMID:21810245
- STE11 (mitogen-activated protein kinase kinase kinase STE11): activation, classical genetics, increased hyperphosphorylation of Ste7p in the absence of pheromone PMID:1628832; activation, classical genetics, activation-related dual phosphorylation of Fus3p and Kss1p observed in the absence of mating pheromo PMID:20542006; activation, classical genetics, increased fMAPK activity based on hyperphosphorylation of Fus3p, in the absence of mating-specific g PMID:38560781; 1 more
- PTA1: conditional, classical genetics, elevated temperature (39°C), increased phosphorylation of carboxyl terminal domain (CTD) Ser5 PMID:19188448
- NTO1 (Nto1p): null, classical genetics, one of a subset of systematic mutants with constitutive activation of a CWI-related reporter gene KD PMID:21810245
- SIF2: null, classical genetics, increased histone acetylation in 5' transcribed regions PMID:19379692
- RTR1 (RNA polymerase II subunit B1 CTD phosphatase RTR1): null, classical genetics, one of a subset of systematic mutants with constitutive activation of a CWI-related reporter gene KD PMID:21810245
- WHI2: null, classical genetics, hyperphosphorylation of Msn2p PMID:12090248
- RRM3: null, classical genetics, increased hyperphosphorylation PMID:18757937
- SUV3: null, classical genetics, one of a subset of systematic mutants with constitutive activation of a CWI-related reporter gene KD PMID:21810245
- SAP190: null, classical genetics, constitutively phosphorylated during all phases of growth PMID:21060891
- PBS2: null, classical genetics, nitrogen starvation, pronounced accumulation of phosphatidylethanolamide-conjugated Atg8p (Atg8-PE) during nitrogen starv PMID:40524543
- ERC1: null, classical genetics, one of a subset of systematic mutants with constitutive activation of a CWI-related reporter gene KD PMID:21810245
- TPD3: unspecified, classical genetics, levels of phosphorylated Tap42p are increased relative to wt cells, indicating a requirement for PP2 PMID:10329624
- SIT4 (type 2A-related serine/threonine-protein phosphatase SIT4): null, classical genetics, Npr1p is hyperphosphorylated in the null mutant PMID:11741537; null, classical genetics, more highly phosphorylated forms of Tip41p are increased in abundance in the null mutant PMID:11741537; null, classical genetics, constitutively phosphorylated during all phases of growth PMID:21060891; 2 more
- UFD1: conditional, classical genetics, permissive temperature (25°C), modest accumulation of polyubiquitinated Cse4p in asynchronous cells PMID:35234920
- HST4: null, classical genetics, increased acetylation of H4K16 located at the rDNA locus; 1.5 fold PMID:22621897
- UBP15 (ubiquitin-specific protease UBP15): null, classical genetics, increased ubiquitination of Mex67p PMID:33226341
- WSC3: overexpression, classical genetics, elevated temperature (37°C), phosphorylation PMID:12724381
- SSU72: conditional, classical genetics, elevated temperature (37°C), increased phosphorylation of carboxyl terminal domain (CTD) Ser5 PMID:19188448
- BUD6: null, classical genetics, one of a subset of systematic mutants with constitutive activation of a CWI-related reporter gene KD PMID:21810245
- YNR014W: null, classical genetics, one of a subset of systematic mutants with constitutive activation of a CWI-related reporter gene KD PMID:21810245
- YDR290W: null, classical genetics, one of a subset of systematic mutants with constitutive activation of a CWI-related reporter gene KD PMID:21810245
- NPL4: conditional, classical genetics, permissive temperature (25°C), accumulation of polyubiquitinated Cse4p in asynchronous cells PMID:35234920
- RAS2: null, classical genetics, elevated basal levels of phosphorylated Slt2p, a MAPK of the cell wall integrity (CWI) pathway PMID:32641451
- RIM8: overexpression, classical genetics, promiscuous proteolytic processing of Rim101p into an active transcription factor in acidic growth c PMID:31956026
- NPR3: null, classical genetics, one of a subset of systematic mutants with constitutive activation of a CWI-related reporter gene KD PMID:21810245; null, classical genetics, elevated phosphorylation of TORC1 target Sch9p at residue T737, indicative of increased TORC1 activi PMID:23716719; null, classical genetics, leucine starvation, increased phosphorylation of TORC1 target Sch9p at residue T737, indicative of decreased sensitivity PMID:23716719; 1 more
- CDC55: unspecified, classical genetics, levels of phosphorylated Tap42p are increased relative to wt cells, indicating a requirement for PP2 PMID:10329624; null, classical genetics PMID:21536748; null, homozygous diploid, sporulation medium, hyperphosphorylation of Net1p in metaphase I arrested meiotic cells PMID:21690311; 3 more
- SWC4: null, classical genetics, increased levels of phosphorylated Mad1p, suggesting activation of the spindle assembly checkpoint PMID:37230009; null, classical genetics, increased levels of γ-H2A, histone H2A phosphorylated at S129, overall and at specific loci like RDN PMID:37230009
- POL1: reduction of function, classical genetics, strong induction of Rad53p phosphorylation, an indicator of checkpoint activation PMID:42581759; reduction of function, classical genetics, weak induction of Rad53p phosphorylation, an indicator of checkpoint activation PMID:42581759
- UBC6: null, classical genetics, N-glycosylation of CPY*ΔN28 increased relative to wt, implying enhanced signal peptide-independent t PMID:32513868
- SET3: null, classical genetics, increased histone acetylation in 5' transcribed regions PMID:19379692
- GLC7: conditional, classical genetics, elevated temperature (37°C), phosphoryation increased PMID:17898076; conditional, classical genetics, elevated temperature (37°C), phosphorylation substantially increased PMID:17898076; null, classical genetics, increased basal phosphorylation of Rps6a/b PMID:26582391
- DOA4: null, classical genetics, one of a subset of systematic mutants with constitutive activation of a CWI-related reporter gene KD PMID:21810245
- GPB1: overexpression, classical genetics, increased Ira2p ubiquitination PMID:20160012
- UPA1: overexpression, classical genetics, G2/M | nocodazole (20μg/ml), significant increase in the methylation of R37 compared to wt cells synchronized in G2/M with nocoda PMID:37436802
- CSG2: null, classical genetics, nitrogen starvation, increased phosphorylation of Sch9p, a downstream target of TORC1, in amino acid starved cells; sugge PMID:37349354
- ASC1: null, classical genetics, alpha-factor, increased basal and pheromone-induced phosphorylation of Slt2p PMID:16467474; null, classical genetics, increased phosphorylation PMID:17704055; null, classical genetics, increased phosphorylation with or without amino acid starvation PMID:17704055
- IML1 (GTPase-activating protein IML1): null, classical genetics, elevated phosphorylation of TORC1 target Sch9p at residue T737, indicative of increased TORC1 activi PMID:23716719; null, classical genetics, leucine starvation, increased phosphorylation of TORC1 target Sch9p at residue T737, indicative of decreased sensitivity PMID:23716719; reduction of function, classical genetics, increased phosphorylation of TORC1 target Sch9p at residue T737, indicative of increased TORC1 activ PMID:23716719
- MRS3 (Fe(2+) transporter): null, classical genetics, one of a subset of systematic mutants with constitutive activation of a CWI-related reporter gene KD PMID:21810245
- GRR1: null, classical genetics, accumulates phosphorylated and hyperphosphorylated Hof1p PMID:21498574; null, classical genetics, cycloheximide, cycloheximide-induced reduction in Tgl4p phosphorylation is slowed in the null mutant; an rgt1 null  PMID:35981421
- MSH2: null, classical genetics, increased acetylation of histone H3 on K14 (H3K14), K16 (H4K16) and K56 (H3K56) at both silent matin PMID:32469861
- PPG1 (putative serine/threonine-protein kinase PPG1): null, classical genetics, glucose-replete | post-diauxic, increased phosphorylation of Far11p in the catalytically inactive mutant after glucose depletion in  PMID:38452140
- RRI2: null, classical genetics, increased cullin neddylation (rubylation) PMID:12186635; null, classical genetics, increased cullin neddylation (rubylation) PMID:12446563
- YHM2: null, classical genetics, 167% increase in protein carbonylation, an indicator of an altered oxidative stress response, in pur PMID:38750837
- PEA2: null, classical genetics, increase in the level of hyperphosphorylated Swi6p; 2-fold PMID:9632790
- CDA2: overexpression, classical genetics, increased deacetylation of chitin to chitosan (22%) when overexpressed in vegetative cells PMID:9133736
- KSS1: overexpression, classical genetics, phosphorylation of Bni4p is increased PMID:27400980; reduction of function, classical genetics, increased fMAPK activity based on hyperphosphorylation of Fus3p, in the absence of mating-specific g PMID:38560781
- MNN11: null, classical genetics, further increased by 0.5M KCl; increased levels of dually phosphorylated (fully activated) Kss1p PMID:23210626
- ALK1: overexpression, classical genetics, increased phosphorylation of Cdc28 on Y19 relative to wt PMID:33585466
- CYC8: null, homozygous diploid, hyperphosphorylation of Hog1p in the flocculating null mutant; reduced by treatment with 30 - 50 μM  PMID:38648231
- SLX5: null, classical genetics, partial phosphorylation of Rad53p in unperturbed cells PMID:34871443
- RAD2: overexpression, classical genetics, increased levels of phosphorylated H2A, a physical mark of DSBs, indicating increased DSB formation  PMID:28704715
- ARC18: null, classical genetics, one of a subset of systematic mutants with constitutive activation of a CWI-related reporter gene KD PMID:21810245
- PTC1: null, classical genetics, increased phosphorylation of Mmr1p PMID:22119524; null, classical genetics, large increase in the quantity of active phosphorylated Slt2p, due to a block in dephosphorylation PMID:23924898; null, classical genetics, increased hyperphosphorylation of Hog1p at 25 deg C, but not after heat stress, a condition that act PMID:37042757; 1 more
- SKN7: null, classical genetics, one of a subset of systematic mutants with constitutive activation of a CWI-related reporter gene KD PMID:21810245
- MNN10: null, classical genetics, further increased by 0.5M KCl; increased levels of dually phosphorylated (fully activated) Kss1p PMID:23210626
- SMC6: conditional, classical genetics, elevated temperature (37°C) | alpha-factor block release, increased phosphorylation once cells have entered anaphase PMID:15793567
- YGR022C: null, classical genetics, one of a subset of systematic mutants with constitutive activation of a CWI-related reporter gene KD PMID:21810245
- TPM1: null, classical genetics, one of a subset of systematic mutants with constitutive activation of a CWI-related reporter gene KD PMID:21810245
- PIB2: null, classical genetics, large increase in the phosphorylation of Par32p relative to wt in the absence of rapamycin PMID:26510498
- SNT2: null, classical genetics, permissive temperature (24°C), dual phosphorylation (T202, Y204); possible involvement in regulation of basal activity PMID:18628907
- SUS1: null, classical genetics, global level of Lys123 ubiquitinated H2B is increased PMID:19269973
- NCL1 (tRNA (cytosine-C5-)-methyltransferase): null, classical genetics, one of a subset of systematic mutants with constitutive activation of a CWI-related reporter gene KD PMID:21810245
- JJJ1: null, classical genetics, elevated temperature (39°C), dual phosphorylation (T202, Y204) elevated at high temperature relative to wt where MAPK is activate PMID:18628907; null, classical genetics, permissive temperature (24°C), dual phosphorylation (T202, Y204); possible involvement in regulation of basal activity PMID:18628907
- CPR1: null, classical genetics, increased histone acetylation in 5' transcribed regions PMID:19379692
- SLA1: null, classical genetics, one of a subset of systematic mutants with constitutive activation of a CWI-related reporter gene KD PMID:21810245
- CHS6: null, classical genetics, one of a subset of systematic mutants with constitutive activation of a CWI-related reporter gene KD PMID:21810245
- RPO21: unspecified, classical genetics, UV irradiation, phosphoryation slightly enhanced and prolonged PMID:19384408
- CLB2: overexpression, classical genetics, metaphase | nocodazole, increased phosphorylation of Net1p on T212 PMID:15273393; overexpression, classical genetics, increased phosphorylation of Sac6p PMID:27068241
- PEX15: null, classical genetics, accumulation of ubiquitinated forms PMID:15536088
- RAD53: reduction of function, classical genetics, metaphase | alpha-factor block release () | nocodazole (6μg/, slight elevation in Smc3p acetylation in synchronized cells arrested in metaphase after nocodazole t PMID:37166686
- RPD3: null, classical genetics, nitrogen starvation PMID:22539722
- DBF4: overexpression, classical genetics, synchronized, phosphorylation of Mcm4p is increased in both G1 and S phase PMID:32597753
- PAR32: null, classical genetics, one of a subset of systematic mutants with constitutive activation of a CWI-related reporter gene KD PMID:21810245
- YNL058C: null, classical genetics, one of a subset of systematic mutants with constitutive activation of a CWI-related reporter gene KD PMID:21810245
- SCJ1: null, classical genetics, N-glycosylation of CPY*ΔN28 increased relative to wt, implying enhanced signal peptide-independent t PMID:32513868; null, classical genetics, slight increase in the N-glycosylation of Pep4ΔN23 relative to wt, implying enhanced signal peptide- PMID:32513868
- YPK1: null, classical genetics, one of a subset of systematic mutants with constitutive activation of a CWI-related reporter gene KD PMID:21810245
- ORC5: conditional, classical genetics, elevated temperature (37°C), increased phosphorylation of Rad53p, indicative of checkpoint induction PMID:18211918
- MRC1: null, classical genetics, constitutively phosphorylated PMID:21459050
- GCN5: overexpression, classical genetics, increased acetylation of Nup60p upon overexpression PMID:35735140
- SPC2: null, classical genetics, N-glycosylation of CPY*ΔN28 increased from 45% in wt to 93% in the null, implying enhanced signal pe PMID:32513868; null, classical genetics, N-glycosylation of Rme1p increased from 9% in wt to 62% in the null mutant, indicative of translocat PMID:32513868; null, classical genetics, quantity of N-glycosylated Pep4ΔN23 is significantly increased relative to wt cells, implying enhanc PMID:32513868
- RPN4: null, classical genetics, increase in the acetylation of histone H4 at K16 (H3K16ac) in aging cells relative to wt PMID:32861419
- PAF1: null, classical genetics, increased dimethylation of histone H3 residue K42 PMID:21685365
- PDE1 (3',5'-cyclic-nucleotide phosphodiesterase PDE1): null, classical genetics, significant increase in glucose-mediated histone H3 lysine 4 trimethylation (H3K4me3) relative to wt PMID:36167807; null, classical genetics, significant increase in histone H3 lysine 14 acetylation (H3K14ac) relative to wt PMID:36167807
- PIK1: conditional, classical genetics, elevated temperature (37°C), increased phosphorylation of Ser51 PMID:17005563
- RGA2 (GTPase-activating protein RGA2): null, classical genetics, increased Kss1p phosphorylation PMID:12016210
- HST3: null, classical genetics, increased acetylation of H4K16 located at the rDNA locus; 1.5 fold PMID:22621897
- MET30: activation, classical genetics, minimal sulfur-free lactate, constitutive ubiquitination of Met4p in sulfur-starved cells PMID:39378345
- GAL11: null, classical genetics, increased dimethylation of histone H3 residue K42 PMID:21685365
- RAT1: conditional, classical genetics, elevated temperature (34°C), increased phosphorylation of the C-terminal domain (CTD) of RNAPII at positions S2 and S5 PMID:24501251
- FMT1: reduction of function, classical genetics, histidine starvation, increased levels of an N-terminally formylated (fMet) reporter; further increased in both histidine  PMID:30409808
- SEC3: null, classical genetics, large increase in the levels of activated, phosphorylated Slt2p PMID:23924898
- RAD6: null, classical genetics, increased acetylation of histones H3 and H4 in 5' regions of genes PMID:19379692
- ORC4: unspecified, classical genetics, alpha-factor block release, increased phosphorylation of Rad53p 110 min. after release from a G1 phase block, possibly the resul PMID:33397927
- NFG1: null, classical genetics, increased phosphorylation of Kss1p, indicating a role for NFG1 in negative regulation of the fMAPK p PMID:32665277
- MNS1: null, classical genetics, mannose trimming of the glycan substrate from Man9 to Man8 is absent in the null mutant PMID:36217443
- SIR2: null, classical genetics, increased acetylation of H4, partially at K16, at the rDNA non transcribed spacers PMID:22621897; null, classical genetics, acetylation enhanced relative to wt PMID:23159490; null, classical genetics, Ifh1p is more heavily acetylated than in wild type, and acetylation is further increased in a double PMID:24035395
- ORC2: unspecified, classical genetics, alpha-factor block release, increased phosphorylation of Rad53p upon release PMID:19068484; reduction of function, classical genetics, alpha factor block release, increased levels of γH2A, the form of histone H2A phosphorylated at serine 129, an indicator of DNA  PMID:35926881; reduction of function, classical genetics, alpha factor block release, increased phosphorylation of Rad53p, indicative of increased checkpoint activation, in late S/G2 pha PMID:35926881
- TPK3: null, classical genetics, increased protein carbonylation due to elevated ROS levels PMID:19897478
- ECM33: null, classical genetics, permissive temperature (24°C), dual phosphorylation (T202, Y204); possible involvement in regulation of basal activity PMID:18628907; null, classical genetics, one of a subset of systematic mutants with constitutive activation of a CWI-related reporter gene KD PMID:21810245
- PTK2: null, classical genetics, permissive temperature (24°C), dual phosphorylation (T202, Y204); possible involvement in regulation of basal activity PMID:18628907
- MPS1 (serine/threonine/tyrosine protein kinase MPS1): repressible, classical genetics, alpha-factor (3 uM), activation-related dual phosphorylation is reduced PMID:20542006
- UBP6: null, classical genetics, small increase in the levels of ubiquitin-protein conjugates PMID:31640922
- FIG2: null, classical genetics, alpha-factor (10 ug/ml), tyrosine phosphorylation, an indicator of Rho1/Pkc1 pathway activation, is increased PMID:12455698
- SMI1: null, classical genetics, increased phosphorylation and activation of Hog1p, assayed using a T180/Y182 specific antibody PMID:33402426; null, classical genetics, increased phosphorylation of Hog1p in the null mutant PMID:33837734
- SET1: null, classical genetics, hyperphosphorylation of Rfa2p PMID:11459833; null, classical genetics, increased histone acetylation at telomeres and in 5' regions of genes PMID:19379692
- KSP1: null, classical genetics, one of a subset of systematic mutants with constitutive activation of a CWI-related reporter gene KD PMID:21810245
- FKS1: null, classical genetics, phosphoryation of T190 and/or Y192 increased compared to wildtype, although still subject to caspofu PMID:14665455
- NBP2: null, classical genetics, one of a subset of systematic mutants with constitutive activation of a CWI-related reporter gene KD PMID:21810245
- SAK1: activation, classical genetics, glucose (0.05%), elevated phosphorylation of Snf1p on T210 at short time points and increased persistence, following  PMID:42325583
- HDA2: null, classical genetics, histone H2B and H3 acetylation is increased PMID:11287668
- ALG6 (dolichyl-P-Glc:Man(9)GlcNAc(2)-PP-dolichol alpha-1,3-glucosyltransferase): null, classical genetics, one of a subset of systematic mutants with constitutive activation of a CWI-related reporter gene KD PMID:21810245
- PEX22 (ubiquitin-protein transferase activating protein PEX22): null, classical genetics, accumulation of ubiquitinated forms PMID:15536088
- ABP1: null, classical genetics, one of a subset of systematic mutants with constitutive activation of a CWI-related reporter gene KD PMID:21810245
- CNE1: null, classical genetics, one of a subset of systematic mutants with constitutive activation of a CWI-related reporter gene KD PMID:21810245
- YMR119W-A: null, classical genetics, one of a subset of systematic mutants with constitutive activation of a CWI-related reporter gene KD PMID:21810245
- LRG1: null, classical genetics, significant increase in Slt2p (Mpk1p) phosphorylation in the absence of a heat shock, a pathway stim PMID:11713681
- FAR11: null, classical genetics, human caspase-10 PMID:22782902
- ORM2: null, classical genetics, one of a subset of systematic mutants with constitutive activation of a CWI-related reporter gene KD PMID:21810245
- BEM3: null, classical genetics, increased Kss1p phosphorylation PMID:12016210
- DNA2: conditional, classical genetics, elevated temperature (37°C) | alpha factor block release, hyperphosphorylation of Rad53p compared to wt where Rad53p remains unphosphorylated; indicative of c PMID:32638513
- STT4 (1-phosphatidylinositol 4-kinase STT4): conditional, classical genetics, elevated temperature (37°C), increased phosphorylation at Ser51 PMID:17005563
- SNF2 (SWI/SNF catalytic subunit SNF2): null, classical genetics, Dga1p is N-terminally truncated due to cleavage between K29 and S30 in the null mutant resulting in  PMID:20567816
- LSG1: null, classical genetics, elevated temperature (39°C), dual phosphorylation (T202, Y204) elevated at high temperature relative to wt where MAPK is activate PMID:18628907; null, classical genetics, permissive temperature (24°C), dual phosphorylation (T202, Y204); possible involvement in regulation of basal activity PMID:18628907
- SMY2 (Smy2p): null, classical genetics, accumulation of ubiquitin conjugates PMID:36288698
- PEX1: null, classical genetics, accumulation of ubiquitinated forms PMID:15536088
- VRP1: null, classical genetics, one of a subset of systematic mutants with constitutive activation of a CWI-related reporter gene KD PMID:21810245
- PRK1: overexpression, classical genetics, increased phosphorylation of Pan1p PMID:17178891
- PMS1: null, classical genetics, increased acetylation of histone H3 on K14 (H3K14), K16 (H4K16) and K56 (H3K56) at both silent matin PMID:32469861
- TIP41 (Tip41p): null, classical genetics, Npr1p is hyperphosphorylated in the null mutant PMID:11741537; null, classical genetics, nitrogen-starvation, Npr1p remains phosphorylated upon nitrogen starvation in the null mutant PMID:11741537
- RIF1: null, classical genetics, synchronized, phosphorylation of Mcm4p is increased in both G1 and S phase PMID:32597753; reduction of function, classical genetics, synchronized, phosphorylation of Mcm4p is increased in both G1 and S phase PMID:32597753
- CDC14: conditional, classical genetics, elevated temperature (37°C) | alpha factor block release, Tgl4p phosphorylation is maintained in the temperature sensitive mutant during G2/M phases through t PMID:35981421; conditional, classical genetics, elevated temperature (37°C) | cycloheximide, cycloheximide-induced reduction in Tgl4p phosphorylation is slowed in the temperature sensitive muta PMID:35981421; reduction of function, classical genetics, 3-fold increase in Slt2p phosphorylation PMID:36876065
- UBP8: null, classical genetics, H2BK120-Ub 5-fold higher than wild-type PMID:31913117
- LEA1: null, classical genetics, one of a subset of systematic mutants with constitutive activation of a CWI-related reporter gene KD PMID:21810245
- STE24: null, classical genetics, quantity of N-glycosylated CPY*ΔN28 increased relative to wt cells, implying protease activity requi PMID:32513868; null, classical genetics, CPY*ΔN40 is efficiently N-glycosylated relative to wt, which is undetectable, implying that the N-te PMID:32513868; null, classical genetics, CPY*ΔN80 is efficiently N-glycosylated relative to wt, implying that the N-terminal region is not re PMID:32513868; 6 more
- MEC1: null, classical genetics, pronounced increase in the quantity of sumoylated Rad52p, even in the absence of DNA damage; experim PMID:23122649; null, classical genetics, pronounced increase in the quantity of sumoylated Rfa1p, even in the absence of DNA damage; experime PMID:23122649; null, classical genetics, pronounced increase in the quantity of sumoylated Rfa2p, even in the absence of DNA damage; experime PMID:23122649
- MET7 (tetrahydrofolate synthase): null, classical genetics, increased phosphorylation of Rad53p, indicative of DNA damage response activation PMID:31647103

Further genes annotated to more specific terms (26):
KIN4, HCM1, ECO1, TAP42, MMS1, ULP1, TRR1, MSC1, FMP45, YEH2, MEC3, RPS29A, SML1, DPM1, RPS29B, SEC59, RAD24, RAD17, GSH1, TOR1, AAT2, SAP1, PPH22, RAD9, EXO1,
RTT101

Phenotype: protein/peptide modification: increased
The covalent modification of a specified protein.
Child terms with annotated genes: protein/peptide modification: increased (sirolimus) (10); protein/peptide modification: increased (NVP-BHS345) (2); protein/peptide modification: increased (4-nitroquinoline N-oxide) (1); protein/peptide modification: increased (hydrogen peroxide) (4); protein/peptide modification: increased (menadione) (1); protein/peptide modification: increased (methyl methanesulfonate) (8); protein/peptide modification: increased (sodium chloride) (2); protein/peptide modification: increased (nocodazole) (2); protein/peptide modification: increased (phleomycin D1) (2); protein/peptide modification: increased (tert-butyl hydroperoxide) (1); protein/peptide modification: increased (vanillin) (1); protein/peptide modification: increased (hydroxyurea) (2); protein/peptide modification: increased (phleomycin) (2); protein/peptide modification: increased (1,10-phenanthroline) (2); protein/peptide modification: increased (aluminium trichloride) (1); protein/peptide modification: increased (Calcofluor White) (2); protein/peptide modification: increased (caspofungin) (1); protein/peptide modification: increased (N-benzyloxycarbonyl-L-leucyl-L-leucyl-L-leucinal) (1); protein/peptide modification: increased (D-glucitol) (1); protein/peptide modification: increased (caffeine) (1); protein/peptide modification: increased (amphotericin B) (1)
